Organism: Canis lupus familiaris
Source: Gene Ontology annotations
Aspect: biological process
Evidence codes: IBA biological aspect of ancestor; IEA electronic annotation; ISS sequence or structural similarity

Genes annotated directly (3):
- IQCF1 (IQ motif containing F1): involved in, IBA
- ZP3 (zona pellucida glycoprotein 3): involved in, IBA; IEA; ISS
- PRSS37 (serine protease 37): involved in, IBA; IEA

Genes annotated directly: involved in, IEA (4):
- CCDC87 (coiled-coil domain containing 87)
- GLRA1 (glycine receptor alpha 1)
- PLA2G10 (phospholipase A2 group X)
- ZP4 (zona pellucida glycoprotein 4)

GO term: positive regulation of acrosome reaction
Any process that activates or increases the frequency, rate or extent of the acrosome reaction.
Identifier: GO:2000344
Parent terms: is a regulation of acrosome reaction; is a positive regulation of reproductive process
Regulates: positively regulates acrosome reaction
